Gene set: Norovirus GII/Hu/JP/2010/GII.P4_GII.4/Shimada/ASC96 full_polyprotein 1..1699
Species: Homo sapiens
Database: Enrichr library Virus-Host PPI P-HIPSTer 2020
Set type: human proteins that interact, or are predicted to interact, with a virus or viral protein
Resource: http://phipster.org/

Genes (48):
BRCA1 CSNK2A1 CTNNB1 YWHAH CD8A YWHAE ATM VCP SUMO2 TERF2 CBX5 YWHAZ ESR1 CUL3 TRIB3 PLEC CALR EZR YWHAB SQSTM1 F2 BAG3 GRB2 YWHAQ SFN
LILRB1 TERF1 STAT1 FN1 TRAF2 HSP90AB1 STAT3 TRIM28 ELAVL1 ARRB2 TP53 SRC HSP90AA1 EP300 APP VCAM1 NPM1 ABL1 CUL1 PKM CDK2 YWHAG TAP2
